# OCIAML2

Organism: Homo sapiens
Source: Harmonizome dataset CCLE Cell Line Gene CNV Profiles
Set type: cell line
Association: gene-cell line associations by copy number variation of gene across cell lines
Measurement: copy number variation by microarray

Human acute myeloid leukemia cell line; established from the peripheral blood of a 65-year-old man with acute myeloid leukemia. (BRENDA Tissue and Enzyme Source Ontology, BTO_0004619)

High copy number (38):
CELP CEL FAM117B HECW1 ERBB4 CST1 BRCA1 QRFPR EVPLL TRIM6 TRIM6-TRIM34 ZMYM5 OR2T27 TAF5L ABCB10 URB2 OR14I1 ACTA1 NUP133 MAP10 UTP25 NTPCR SPHAR TSNAX G0S2
HSD11B1 MIR4260 EGLN1 DISC2 SIPA1L2 RNF187 SERTAD4-AS1 PLXNA2 TRAF3IP3 C1orf74 IRF6 RAB4A CAMK1G

Low copy number (145):
- NLRP12 (NLR family pyrin domain containing 12)
- RPUSD1 (RNA pseudouridine synthase domain containing 1)
- PPP2R3A (protein phosphatase 2 regulatory subunit B''alpha)
- CRACDL (CRACD like)
- MSL2 (MSL complex subunit 2)
- HECTD4 (HECT domain E3 ubiquitin protein ligase 4)
- PTPRU (protein tyrosine phosphatase receptor type U)
- DIRAS2 (DIRAS family GTPase 2)
- ZNF215 (zinc finger protein 215)
- BRSK2 (BR serine/threonine kinase 2)
- MIR4765 (microRNA 4765)
- MIR558 (microRNA 558)
- TSLIG3A (tRNA splicing ligase complex subunit 3A)
- EHD3 (EH domain containing 3)
- TPST1 (tyrosylprotein sulfotransferase 1)
- LOC100271832 (uncharacterized LOC100271832)
- YIPF4 (Yip1 domain family member 4)
- SLC30A6 (solute carrier family 30 member 6)
- SPAST (spastin)
- NLRC4 (NLR family CARD domain containing 4)
- DPY30 (dpy-30 histone methyltransferase complex regulatory subunit)
- SRD5A2 (steroid 5 alpha-reductase 2)
- MYADML (myeloid associated differentiation marker like (pseudogene))
- LOC375196 (uncharacterized LOC375196)
- RPS6KA6 (ribosomal protein S6 kinase A6)
- EIF2AK2 (eukaryotic translation initiation factor 2 alpha kinase 2)
- FEZ2 (fasciculation and elongation protein zeta 2)
- CEBPZ (CCAAT enhancer binding protein zeta)
- SULT6B1 (sulfotransferase family 6B member 1)
- CEBPZOS (CEBPZ opposite strand)
- LOC100288911
- EDA (ectodysplasin A)
- CYP1B1 (cytochrome P450 family 1 subfamily B member 1)
- HNRNPLL (heterogeneous nuclear ribonucleoprotein L like)
- QPCT (glutaminyl-peptide cyclotransferase)
- GPATCH11 (G-patch domain containing 11)
- PRKD3 (protein kinase D3)
- BIRC6 (baculoviral IAP repeat containing 6)
- SOS1 (SOS Ras/Rac guanine nucleotide exchange factor 1)
- SRSF7 (serine and arginine rich splicing factor 7)
- DHX57 (DExH-box helicase 57)
- ARHGEF33 (Rho guanine nucleotide exchange factor 33)
- MORN2 (MORN repeat containing 2)
- GEMIN6 (gem nuclear organelle associated protein 6)
- LHCGR (luteinizing hormone/choriogonadotropin receptor)
- STON1 (stonin 1)
- FOXN2 (forkhead box N2)
- PPP1R21 (protein phosphatase 1 regulatory subunit 21)
- THUMPD2 (THUMP domain 2 tRNA and snRNA guanosine methyltransferase)
- CDKL4 (cyclin dependent kinase like 4)
- TMEM178A (transmembrane protein 178A)
- COX7A2L (cytochrome c oxidase subunit 7A2 like)
- ZFP36L2 (ZFP36 like 2 zinc finger CCCH-type)
- LINC01126 (long independently transcribed non-coding RNA 1126)
- OXER1 (oxoeicosanoid receptor 1)
- MTA3 (metastasis associated 1 family member 3)
- HAAO (3-hydroxyanthranilate 3,4-dioxygenase)
- DYNC2LI1 (dynein cytoplasmic 2 light intermediate chain 1)
- LOC728819
- TMEM247 (transmembrane protein 247)
- CRIPT (CXXC repeat containing interactor of PDZ3 domain)
- LINC01118 (long independently transcribed non-coding RNA 1118)
- ATP6V1E2 (ATPase H+ transporting V1 subunit E2)
- MCFD2 (multiple coagulation factor deficiency 2, ER cargo receptor complex subunit)
- PIGF (phosphatidylinositol glycan anchor biosynthesis class F)
- RHOQ (ras homolog family member Q)
- SYNDIG1 (synapse differentiation inducing 1)
- CALM2 (calmodulin 2)
- AUTS2 (activator of transcription and developmental regulator AUTS2)
- VIT (vitrin)
- NDUFAF7 (NADH:ubiquinone oxidoreductase complex assembly factor 7)
- CDC42EP3 (CDC42 effector protein 3)
- LINC01119 (long independently transcribed non-coding RNA 1119)
- GLB1 (galactosidase beta 1)
- XDH (xanthine dehydrogenase)
- FBXO11 (F-box protein 11)
- LINC02898 (long independently transcribed non-coding RNA 2898)
- LOC388942
- CAPN14 (calpain 14)
- PKDCC (protein kinase domain containing, cytoplasmic)
- KCNG3 (potassium voltage-gated channel modifier subfamily G member 3)
- ABCG5 (ATP binding cassette subfamily G member 5)
- SLC3A1 (solute carrier family 3 member 1)
- PPM1B (protein phosphatase, Mg2+/Mn2+ dependent 1B)
- SIX2 (SIX homeobox 2)
- LINC01121 (long independently transcribed non-coding RNA 1121)
- SIX3 (SIX homeobox 3)
- TTC27 (tetratricopeptide repeat domain 27)
- STPG4 (sperm-tail PG-rich repeat containing 4)
- MIR559 (microRNA 559)
- EPCAM (epithelial cell adhesion molecule)
- MSH6 (mutS homolog 6)
- HEATR5B (HEAT repeat containing 5B)
- STRN (striatin)
- LRPPRC (leucine rich pentatricopeptide repeat containing)
- PREPL (prolyl endopeptidase like)
- SOCS5 (suppressor of cytokine signaling 5)
- ATL2 (atlastin GTPase 2)
- ABCG8 (ATP binding cassette subfamily G member 8)
- PLEKHH2 (pleckstrin homology, MyTH4 and FERM domain containing H2)
- MIR548AD (microRNA 548ad)
- LOC728730
- KCNK12 (potassium two pore domain channel subfamily K member 12)
- TTC7A (tetratricopeptide repeat domain 7A)
- GALM (galactose mutarotase)
- MAP4K3 (mitogen-activated protein kinase kinase kinase kinase 3)
- LINC00486 (long independently transcribed non-coding RNA 486)
- SRBD1 (S1 RNA binding domain 1)
- GALNT14 (polypeptide N-acetylgalactosaminyltransferase 14)
- TRIM77 (tripartite motif containing 77)
- EML4 (EMAP like 4)
- FSHR (follicle stimulating hormone receptor)
- RMDN2 (regulator of microtubule dynamics 2)
- MSH2 (mutS homolog 2)
- EPAS1 (endothelial PAS domain protein 1)
- DPP10 (dipeptidyl peptidase like 10)
- AFDN-DT (AFDN divergent transcript)
- AFDN (afadin, adherens junction formation factor)
- CRIM1 (cysteine rich transmembrane BMP regulator 1)
- GTF2H2 (general transcription factor IIH subunit 2)
- STON1-GTF2A1L (STON1-GTF2A1L readthrough)
- GTF2A1L (general transcription factor IIA subunit 1 like)
- CYP1B1-AS1 (CYP1B1 antisense RNA 1)
- DPH6 (diphthamine biosynthesis 6)
- LOC647859
- LRRN3 (leucine rich repeat neuronal 3)
- IGFBP7-AS1 (IGFBP7 antisense RNA 1)
- CHEK2 (checkpoint kinase 2)
- SOAT1 (sterol O-acyltransferase 1)
- IL1RAP (interleukin 1 receptor accessory protein)
- CAMKMT (calmodulin-lysine N-methyltransferase)
- LRFN2 (leucine rich repeat and fibronectin type III domain containing 2)
- RBP7 (retinol binding protein 7)
- NMNAT1 (nicotinamide nucleotide adenylyltransferase 1)
- LZIC (leucine zipper and CTNNBIP1 domain containing)
- CTNNBIP1 (catenin beta interacting protein 1)
- LINC01558 (long intergenic non-protein coding RNA 1558)
- PIK3CD-AS1 (PIK3CD antisense RNA 1)
- PIK3CD (phosphatidylinositol-4,5-bisphosphate 3-kinase catalytic subunit delta)
- UBE4B (ubiquitination factor E4B)
- THADA (THADA armadillo repeat containing)
- RASGRP3 (RAS guanyl releasing protein 3)
- SLC2A7 (solute carrier family 2 member 7)
- KIF1B (kinesin family member 1B)
- PARD3B (par-3 family cell polarity regulator beta)
